brain renin-angiotensin system
Mus musculus, Gene Ontology annotations

The process in which an angiotensin-mediated signaling system present in the brain regulates the force with which blood passes through the circulatory system.

Identifier: GO:0002035
Parent terms: is a nervous system process involved in regulation of systemic arterial blood pressure; is a regulation of blood volume by renin-angiotensin
Child terms with annotated genes: angiotensin-mediated drinking behavior (3)
Aspect: biological process
Evidence codes: IDA direct assay; IMP mutant phenotype

Genes annotated directly (5):
- Agt (angiotensinogen): acts upstream of or within, IDA PMID:15499027; IDA PMID:9878677
- Agtr1a (angiotensin II receptor, type 1a): acts upstream of or within, IMP PMID:10880053; IMP PMID:16585392
- Agtr2 (angiotensin II receptor, type 2): acts upstream of or within, IDA PMID:9878677
- Klk1b26 (kallikrein 1-related petidase b26): acts upstream of or within, IDA PMID:16585392
- Rps6ka2 (ribosomal protein S6 kinase A2): acts upstream of or within, IDA PMID:16585392

Shown not to apply (1):
- Agtr1b (angiotensin II receptor, type 1b): acts upstream of or within, IMP PMID:10880053

Further genes annotated to more specific terms (2):
Ace2 Tacr1
